# umbilical blood vessel

Organism: Mus musculus
Source: Alliance of Genome Resources curated wild-type expression
Aspect: anatomical structure

Genes expressed here (23):
- Alx4 (aristaless-like homeobox 4): (TS15, RNA in situ) PMID:16892173
- Asb4 (ankyrin repeat and SOCS box-containing 4): (TS17, RNA in situ) PMID:17636018; (TS15, RNA in situ) PMID:17636018
- Cav1 (caveolin 1, caveolae protein): (TS24, RT-PCR) PMID:26517044
- Ccn2 (cellular communication network factor 2): (TS22, immunohistochemistry) PMID:18481203
- Ccn5 (cellular communication network factor 5): (TS22, immunohistochemistry) PMID:18481203
- Cdh5 (cadherin 5): (TS24, RT-PCR) PMID:26517044
- Csrp1 (cysteine and glycine-rich protein 1): (TS16, RNA in situ) PMID:9815145
- Csrp2 (cysteine and glycine-rich protein 2): (TS16, RNA in situ) PMID:9815145; (TS19, RNA in situ) PMID:11748300
- Edn1 (endothelin 1): (TS15, RNA in situ) PMID:8575440
- Gja5 (gap junction protein, alpha 5): (TS15, RNA in situ) PMID:9285645
- Itga2b (integrin alpha 2b): (TS15, immunohistochemistry) PMID:12393529
- Lef1 (lymphoid enhancer binding factor 1): (TS15, RNA in situ) PMID:16892173
- Lmna (lamin A): (TS20, immunohistochemistry) PMID:2680424; (TS24, immunohistochemistry) PMID:2680424; 4 more
- Manf (mesencephalic astrocyte-derived neurotrophic factor): (TS20, RNA in situ) PMID:18718866
- Mtus1 (mitochondrial tumor suppressor 1): (TS17, RNA in situ) PMID:24288149
- Pcolce (procollagen C-endopeptidase enhancer protein): (TS17, RNA in situ) PMID:12393877
- Pdlim7 (PDZ and LIM domain 7): (TS26, knock-in reporter) PMID:24278323
- Pecam1 (platelet/endothelial cell adhesion molecule 1): (TS17, immunohistochemistry) PMID:21932311; (TS19, immunohistochemistry) PMID:8980224
- Pitx2 (paired-like homeodomain transcription factor 2): (TS20, immunohistochemistry) PMID:10822271; (TS26, immunohistochemistry) PMID:10822271
- Postn (periostin, osteoblast specific factor): (TS15, immunohistochemistry) PMID:18313657; (TS17, RNA in situ) PMID:15042709
- Pou5f1 (POU domain, class 5, transcription factor 1): (TS13, immunohistochemistry) PMID:18213575
- Tbx4 (T-box 4): (TS17, RNA in situ) PMID:21932311; (TS19, RNA in situ) PMID:21932311; 1 more
- Vwf (Von Willebrand factor): (TS24, RT-PCR) PMID:26517044

Further genes annotated to more specific terms (81):
Acta2, Serpinb6b, Pitx1, Ptpn23, Smarca2, Ptprb, Igf2r, Epha4, Col6a1, Isl1, Msx1, Kdr, Kmt2a, Runx1, Slit3, Adgrg6, Mecom, Popdc2, Zfp24, Aoc3, Timp2, Fn1, Dact2, Mmp14, Kit,
Ace, Nuak1, Ccm2, Ptprc, Stab2, Tmem100, Twist1, Tagln, Col4a5, Cd34, Foxc1, Limk1, Inhba, Amer1, Tll1, Elk3, Hhex, Mmp9, Pdcd10, Fhl2, Ptprm, Hand1, Zmiz1, Bmx, Cdkn2a,
Neo1, Smarca4, Rarb, Flt1, Col8a1, Mki67, Nr2f2, Aebp1, Synm, Gata6, Egfl7, Bmp4, Ccn1, Aff1, Mmp2, Acvr1, Gata2, Bmpr1b, Samd1, Gnas, Adam8, Cxcl15, Nos3, Krit1, Mylk,
Mpp1, Dll4, Akr1c6, Spn, Ambp, Erg

Identifier: EMAPA:36493
Parent terms: is a umbilical or vitelline vessel
Child terms with annotated genes: umbilical artery (61); umbilical vein (56)
